Gene set: Histiocytosis, Langerhans-Cell
Species: Homo sapiens
Database: Harmonizome dataset DisGeNET Gene-Disease Associations
Link: https://www.disgenet.org/browser/0/1/0/C0019621
Set type: disease
Association: gene-disease associations curated from genetic association studies
Measurement: genetic association by data aggregation from genome-wide association and other genetic association studies

Genes (102):
CDKN2A TP53 CD1A SPP1 STAB1 PIK3CD CD207 PAFAH1B1 HLA-DRB1 PIK3CA MAP3K1 CSF2 MAP2K1 CCL17 MAP2K7 RELN NOTCH1 SLC29A3 ARAF IGH CDKN1A CD86 U2AF1 GNA14 FLT3LG
TNFRSF11B XIAP GSN CCND1 CSF1 ZHX2 NR0B2 AR CD83 IL1B CFLAR GNAQ S100A1 AKT1 LHCGR MME CD14 TUBA1A LIF PTPN6 IL1RN CTLA4 FSHR S100B OAT
MPO HLA-A PIK3CB FOXP3 BCL2 IGK SOST NTRK3 EPHB2 RAF1 DCX LYZ BRAF IL1A CCL22 PDGFRA KITLG JAK2 JAG2 IFNG CD34 FADD PLEKHA6 GNA11 POSTN
MAPK1 CASP8 KIT IL17A FSCN1 TNF MMP12 PIK3CG UCHL1 CDK5 AMACR NRAS IFNGR1 INSL3 CD68 PDGFB CCR6 S100A9 MYD88 SMUG1 STK11 PAX5 KIR2DL4 TNFRSF1A PECAM1
CCR7 TNFSF11
